azoospermia
Drosophila melanogaster, Alliance of Genome Resources disease annotations

A male infertility disease characterized by the absence of any measurable level of sperm in semen.

Identifier: DOID:14227
Parent terms: is a male infertility
Child terms with annotated genes: spermatogenic failure 3 (2); spermatogenic failure 22 (1); congenital bilateral absence of vas deferens (1); spermatogenic failure 50 (1); spermatogenic failure 61 (2); spermatogenic failure 62 (2)
Evidence codes: IEA electronic annotation

Associated genes (17):
- Ercc1 (Ercc1): implicated via orthology, IEA based on ERCC1 (Hsa)
- ERR (estrogen-related receptor): implicated, CEA (P{UAS-ERR.RNAi.THFC}unspecified) PMID:25361961
- CG7656 (uncharacterized protein): implicated via orthology, IEA based on CDC34 (Sce)
- gek (genghis khan): implicated, CEA (P{UAS-gek.RNAi.U}unspecified) PMID:24852083
- Caf1-55 (Chromatin assembly factor 1, p55 subunit): implicated, CEA (P{UAS-Caf1-55.Δ}unspecified) PMID:37843278; CEA (P{TRiP.HMS00051}unspecified) PMID:37843278; CEA (P{TRiP.HMS00051}unspecified) PMID:35809576 | implicated via orthology, IEA based on RBBP7 (Hsa)
- fs(1)h (female sterile (1) homeotic): marker via orthology, IEA based on BRDT (Hsa) | implicated via orthology, IEA based on BRDT (Hsa)
- CG6769 (uncharacterized protein): implicated, CEA (P{UAS-CG6769.RNAi.THFC}unspecified) PMID:25361961
- U2A (U2A): implicated, CEA (P{UASp-U2A.RNAi}unspecified) PMID:27035939
- Inos (myo-inositol-1-phosphate synthase): implicated, CEA (Inos<ΔDF>) PMID:29991509; CEA (P{SUPor-P}Inos<KG07679>) PMID:29991509
- Seipin (seipin): implicated via orthology, IEA based on Bscl2 (Rno)
- tbrd-1 (testis-specifically expressed bromodomain containing protein-1): implicated via orthology, IEA based on BRDT (Hsa) | marker via orthology, IEA based on BRDT (Hsa)
- Lar (Leukocyte-antigen-related-like): implicated, CEA (P{UAS-Lar.RNAi.THFC}unspecified) PMID:25361961
- dmrt11E (doublesex-Mab related 11E): implicated, CEA (P{TRiP.GLV21022}unspecified) PMID:25361961
- papi (papi): implicated, CEA (P{UAS-papi.RNAi.THFC}unspecified) PMID:25361961
- ssp3 (short spindle 3): implicated, CEA (Df(2L)ED1203|TI{TI}ssp3<M2>) PMID:32527956; CEA (Df(2L)ED1203|ssp3<M1>) PMID:32527956; CEA (TI{TI}ssp3<M2>) PMID:32527956; 4 more
- Yip1d1 (Yip1 domain-containing 1): implicated, CEA (P{TRiP.HMS02388}unspecified) PMID:25361961; CEA (P{GD404}unspecified) PMID:25361961
- sfl (sulfateless): implicated, CEA (P{UAS-sfl.RNAi.THFC}unspecified) PMID:25361961

Further genes annotated to more specific terms (9):
B52 hdm Ktch narya nenya Prestin SA1 SA2 Xrcc2
